zinc ion transport
Sus scrofa, Gene Ontology annotations

The directed movement of zinc (Zn II) ions into, out of or within a cell, or between cells, by means of some agent such as a transporter or pore.

Identifier: GO:0006829
Synonyms: zinc II ion transport; zinc transport
Parent terms: is a transition metal ion transport
Child terms with annotated genes: zinc ion transmembrane transport (26)
Aspect: biological process
Evidence codes: IEA electronic annotation; ISS sequence or structural similarity

Genes annotated directly (1):
- MT3 (metallothionein 3): involved in, ISS

Genes annotated directly: involved in, IEA (9):
- SLC30A5 (solute carrier family 30 member 5)
- SLC30A7 (solute carrier family 30 member 7)
- SLC30A8 (solute carrier family 30 member 8)
- SLC30A9 (solute carrier family 30 member 9)
- SLC39A13 (solute carrier family 39 member 13)
- SLC39A5 (solute carrier family 39 member 5)
- SLC39A8 (solute carrier family 39 member 8)
- SLC39A9 (solute carrier family 39 member 9)
- TRPM7 (transient receptor potential cation channel subfamily M member 7)

Further genes annotated to more specific terms (18):
SLC39A2, TMEM163, SLC39A14, SLC39A10, SLC30A3, SLC30A2, SLC11A1, SLC30A4, SLC39A11, AP3D1, SLC39A4, TRPM2, SLC39A12, SLC30A1, SLC39A7, SLC39A1, SLC1A1, SLC30A6
